# Painful Bladder Syndrome

Organism: Homo sapiens
Source: DisGeNET, all sources
Class: Disease or Syndrome

Score 0.3 or more (3):
- CXCL10 (C-X-C motif chemokine ligand 10)
- CXCL9 (C-X-C motif chemokine ligand 9)
- CXCL11 (C-X-C motif chemokine ligand 11)

Score below 0.1, mostly text-mined (78):
TSPO, CHRM3, TNF, VEGFA, IFNG, ITGAM, ALB, IFNA1, IFNA13, IL1B, IL6, IL10, IL17A, ITGAX, IL24, A2M, PARP1, ACAN, AKT1, ALDH2, ANGPT2, ANPEP, SERPING1, VPS51, CASP3,
CASP8, RUNX2, CCNG1, CD40, CD68, CEBPB, CFTR, COL11A2, CBLIF, CXCL2, GSTM2, GSTP1, HIF1A, ICAM1, IL4, LIFR, MOG, MPO, MRC1, NINJ1, OPRM1, SERPINE1, PECAM1, SERPINA1, PTGS2,
S100A9, CCL2, SELE, SFTPD, SLC6A4, SYP, TGFB1, TNFRSF1A, TNFRSF1B, UPK3A, CXCR4, SMC3, IL27RA, DGCR2, BCL2L11, ABCB6, PADI4, IL37, IL22, WDR26, IL33, NLRP3, LRG1, COPD, LAMA1,
MIR21, CCR2, C20orf181

UMLS: C1720830
